ectoderm
Drosophila melanogaster, FlyBase phenotype annotations (phenotypic class, or the anatomical structure affected)

Outermost germ layer of the embryo (Campos-Ortega and Hartenstein, 1997). It is formed from the ectoderm anlage, which includes the cells of the cellular blastoderm monolayer that do not invaginate during gastrulation (Campos-Ortega and Hartenstein, 1997).

Identifier: FBbt:00000111
Parent terms: is a germ layer
Child terms with annotated genes: mesectoderm (5); neurogenic region (5); trunk ectoderm (1); somatic cell of ectoderm (1)

Genes whose perturbation gives this phenotype (25):
- upd1 (unpaired 1): upd1<YM55> (extended germ band stage) PMID:19934015
- Delta (delta): Delta<9P> PMID:28306050; Delta<6B> PMID:28306050
- cno (canoe): cno<2> (embryonic stage) PMID:17846121
- hop (hopscotch): hop<2> (extended germ band stage, germline clone) PMID:19934015
- N (Notch): N<55e11> PMID:28306050; N<84k35>; N<l1N-ts1> PMID:28306050
- smog (smog): smog<null> PMID:26780298
- mam (mastermind): mam<31> PMID:28306050; mam<23> PMID:28306050
- zen (zerknullt): zen<7> (dorsal) PMID:2112301
- aqz (aaquetzalli): aqz<CB03335> PMID:29942698
- stg (string): stg<4> (embryonic stage) PMID:2106460; stg<2> (embryonic stage) PMID:2106460; stg<8> (embryonic stage) PMID:2106460; 4 more
- PDZ-GEF (PDZ domain-containing guanine nucleotide exchange factor): PDZ-GEF<k13720> (embryonic stage) PMID:17846121
- nej (nejire): nej<1> (dorsal, germline clone) PMID:10887086
- cta (concertina): cta<5> PMID:26780298
- insc (inscuteable): insc<A1-A5.hs.Tag:FLAG> PMID:10212148; insc<hs.PK> PMID:10212148; insc<3'DraIII.hs.Tag:MYC> PMID:10212148; 4 more
- hh (hedgehog): hh<8> PMID:11290298
- Ggamma1 (G protein gamma subunit 1): Gγ1<N159> (germline clone) PMID:26780298
- crb (crumbs): crb<11A22> PMID:15556867
- Stat92E (Signal-transducer and activator of transcription protein at 92E): Stat92E<06346> (extended germ band stage, germline clone) PMID:19934015
- amx (almondex): amx<1> PMID:28306050
- bib (big brain): bib<III9-5> PMID:28306050
- eve (even skipped): eve<1.27> (extended germ band stage) PMID:19934015
- neur (neuralized): neur<KX9> PMID:28306050
- stmA (stambha A): stmA<7> PMID:8150294; stmA<12> PMID:8150294
- Ubx (Ultrabithorax): Ubx<pbx-1> PMID:7874495; Ubx<abx-1> PMID:7874495; Ubx<bx-3> PMID:7874495
- dia (diaphanous): dia<CA.UAS.Tag:HA> (extended germ band stage) PMID:19934015

Further genes annotated to more specific terms (10):
- sli (slit)
- csw (corkscrew)
- shg (shotgun)
- sim (single-minded)
- brk (brinker)
- vvl (ventral veins lacking)
- Psn (Presenilin)
- gd (gastrulation-defective)
- RhoGEF2 (Rho guanine nucleotide exchange factor 2)
- aPKC (atypical protein kinase C)
